# MP_ABNORMAL_RESPIRATORY_SYSTEM_MORPHOLOGY

Organism: Mus musculus
Source: MSigDB 2026.2.Mm, Mammalian Phenotype Ontology

any structural anomaly of pulmonary tissues

Members (929):
Vdac3 Th Btbd18 Nat8f5 Rora Apbb2 Col2a1 Serpinb3a Bag3 Sgpl1 Pou2af2 Atp23 Bcas1 9030622O22Rik Dbnl Lrp2 Casp3 Slc5a3 Tie1 Rpl10a Syne1 Bmal1 Mymx Kif27 Cilk1
Sumo1 Plg Acvr2b Hif3a Cplane1 Tulp4 Scgb1a1 Glce Fgfr1 Ulk4 Egr1 Dynll1 Cdo1 Tns3 Cdk13 Dedd Schip1 Lmo7 Esr2 Hspb8 Xpnpep1 Lrrk2 Rbm7 Tiparp Anks6
Lrp4 Sox11 Rap1gds1 Mapk8ip3 Lmo4 Odad4 Mcidas Por Nubp1 Arpin Slc35c1 Ano1 Pot1a Csf2 Padi6 Pdzk1 Sc5d Otx2 Tomm5 Lox Krt14 Kcnab3 Flvcr2 Adamtsl2 Mmp21
Morc2a Ccdc33 Greb1l Fat4 Smpd1 Hoxa5 Ctsk Gtf2i Dppa4 Dusp1 Smad9 Ahr Vmn2r117 Il4ra Siglec1 Gucy1a1 Irx1 Dpp4 Oga Adm2 Lpl Ctnnb1 Tmtc3 Adora2a Trp63
Stat6 Psen2 Mpz Hras Ipo7 Polb Cby1 Ccdc124 Insm1 Bpnt2 Lyst Syk Kif7 Socs1 Atp7a Hspa5 Il13 Prtg Dock1 Adra2b Eprs1 Pura Fstl1 Efemp2 Slc2a10
Sharpin Plat Phf14 Trp53 Hes1 Esr1 Atmin Scgb3a1 Mmachc Ndst1 Atf5 Lrrtm2 Prdx6 Clrn1 Dlg1 Cfc1 Tmem116 Cers1 Klf3 Esrp1 Rarb Nkx2-9 Scn5a Scrib Emb
Hells Myzap Asah1 Marveld2 Ighmbp2 Sim2 Foxh1 Ncoa1 Hesx1 Errfi1 Fezf1 Pthlh Jmjd6 Tmem241 Frem1 E2f4 Hck Loxl1 Rxfp1 Hhip Setd7 Mks1 Mgp Erg Anp32b
Hmgb1 Aggf1 Spry2 Pdgfa Ift25 Zic2 Raf1 Nxnl2 Nisch Ecsit Alox8 Myog Cfap206 Brd4 Dkk1 Celsr3 Fst Selenon Aldh1a3 Memo1 Tnfrsf11a Ret Epha3 Foxf1 Dnm1l
Npc1 Nedd4l Pikfyve Inpp5d Rassf9 Bag5 Btbd7 Tekt2 Dnaaf11 Crk Tbc1d32 Pbrm1 Kras Sh3pxd2b Gli3 Baz1b Kif19a Crb3 Col27a1 Gli2 Lefty1 Mmp15 Mus81 Pkd2 Thbd
Snord50b Cxcr4 Hsd11b1 Grin1 Chst11 Nosip Dync2h1 Bmper Kcnd1 Prkra Atr Fras1 Nog Wwp2 Sall4 Hyal3 Pcsk6 Plagl1 Mettl5 Mapk6 Sox9 Kif5a Fgfrl1 Vangl2 Dchs1
Ldha Lhcgr Nox4 Pdlim7 Abca12 Vax1 Npc2 Tbx15 Scnn1g Il17ra Tbc1d25 Trim9 Lrp6 Sec24b Nsun2 Clstn3 Phip Fgf23 Mrap Ddr2 Cav1 Col11a2 Adgra2 Gcn1 Csrp3
Cela1 Twsg1 Gpc6 Dnah11 Cox20 Ptges3 Dok7 Osr1 Rxra Aplnr Dhcr7 Pgap1 Tmem107 Tshz1 Dmrt2 Celsr1 Lipa Zfp451 Arb2a Ttll1 Clic5 Foxp3 Abcb11 Parp6 Hpcal4
Sall3 Tnrc6c Pam Sstr4 Slc7a7 Abca1 Adamts18 Pierce1 Atp2a2 Pax3 Tshz3 Thbs1 Gpc3 Bag6 Plau Bloc1s6 Crh Meak7 Zic3 Foxc2 Tmem100 Grem1 Pik3cd Hat1 Ift172
Sftpc Ror2 Lyz2 Hbegf Lgals1 Pax6 Cd163 Golga2 Edn2 Chd2 Top3b Fbln5 Stk36 Stat1 Daw1 Ep300 Gpr4 Sirt1 Vamp4 Alkbh1 Igf1 Msx1 Fam20a Dnal1 Six1
Abca3 Atp2a1 Sinhcaf Naa10 Xdh Snx5 Dlx6 Tcf21 Cfap43 Csgalnact1 Chtop Nos3 Rc3h1 Adgrf5 Dnah5 Plod3 Fut8 Trp53bp1 Trappc9 Pax7 Nek6 Msn Prdm16 Lztr1 Hhat
Trim71 Dusp14 Gas2l2 Psip1 Ripk4 Kdf1 Fezf2 Meis1 Fbn1 Cftr Ptk7 Pla2g15 Npas3 Or2b4 Six3 Tyro3 Actn4 Cyp27a1 Clec7a Relb Ebf2 Cux1 Bid Dnah9 Cyld
Trip11 Hpse Drc1 Nol3 Sox4 Csk Fuz Fgfr3 Aqp3 Lmna Mybphl Gfy Fbxw8 Tnni3 Bbs2 Lman2l Pitx2 Cnga2 Tmco1 Slc10a7 Cpb2 Tnfsf11 Notum Thoc6 Gja1
Raly Abcg1 Bbs4 Zswim8 Disp1 Sec23b H13 Trps1 Cd59a Arl6 Wdr35 Tgif1 Arid5b Gnptab Carns1 Itga8 Ltbp4 Tlr2 Npr2 Gyg1 Slc27a4 Odad2 Efnb2 E2f3 Gad1
Mnx1 Tfap2b Rarg Pecam1 Vip Robo1 Dpcd Cep135 Tet1 Cysltr2 Elk3 Srsf5 Tcof1 Aff4 Zfand5 Ppargc1a Grhl2 Sftpa1 Npy1r H2bc21 Col11a1 Smpd3 Gas8 Gys1 Mir155
Cish Hnrnpa3 Ank3 Zfp275 Ak7 Atxn1l Ifng Itga3 Tert Zfp521 Plvap Hikeshi Ids Cebpg Angpt2 Satb2 Hps1 Med1 Hspg2 Lhx4 Col3a1 Ascl1 Trp73 Fgf9 Ace2
Casp9 Spin4 Bclaf1 Hydin Chuk Cfap45 Invs Fbxw15 Fbxw5 Enkd1 Brd2 Nabp2 Hhex Gsx2 Stk11 Clca1 Fendrr Gbe1 Rc3h2 Edaradd Qsox1 Fpr2 Rgs16 Hprt1 Agrn
Hoatz Fubp1 Clec1b Unk Eln Traf4 Cited2 Ror1 Dync1li1 Pkd1 Cfap54 Neurod1 Arsb Tacr1 Sulf2 Borcs5 Ltb Slc29a3 Cebpa Adcy9 Chrd Tcf7l2 Snord50a Klf2 Chrna7
Mmp14 Syt1 Crebbp Mmp2 Xrcc2 Hmgn5 Dennd1b Vmn2r1 Afap1l2 Ltbp3 C3ar1 Slc12a5 Stk40 Csf2rb Gata4 Ptgs2 B3gnt2 Cav2 Lfng Ptk2 Igf2r Zfhx4 Ola1 Klhl6 Pth1r
Ncf1 Mecom Acan Ssr3 Adnp2 Rpl38 Tbx22 Thoc2 Rogdi Dnaaf4 Nodal Itgb4 Pald1 Akr1a1 Mark2 Mns1 Ssr2 Aldh1a2 Rag1 Pdcd1 B4galt1 Mfap4 Thy1 Rspo2 Phex
Prickle1 Slc38a2 Rnf34 Ift140 Zfp148 B3glct Tmem38b Pkd1l1 Pdgfc Dnai1 Gtf2ird1 Ttc8 Rel Chd7 Morf4l1 Rab38 Cert1 Lrrc56 Adamts10 Cfap53 Ank Smg9 Fen1 Idua Mir140
Bmp4 Fbxw9 Pcsk5 Pcnt Kirrel3 Lrrc8a Nfib Ankrd11 Impact Ciroz Cox4i2 Nkx2-1 Rcn3 Wwtr1 Hey2 Spdef Pbx1 Prop1 Fbxw7 Bmp7 Shh Lpcat1 Psph Cep290 Krt1
Spta1 Vegfa Cavin1 Flna Tmem94 Hcfc1 Itgb6 Lamp3 Slit3 Mex3c Ptch1 Foxj1 Sav1 Adamts2 Kdm1a Git1 Scgb3a2 Il36g Cbx6 Pdpn Fbln1 Nrp2 Mogs Spp1 Serpine1
Entpd1 Lmnb1 Sp8 Psme4 Cd14 Nr1h2 Man1a2 Tmem132a Ctsa Ptpn11 Hdnr Ptger4 Creb1 Ccno Tgfb2 Foxc1 Mkks Atf2 Zfp423 Lama5 Ift27 Rnf213 Adam17 Safb Nell1
Tbx21 Ehbp1l1 Ctcf B9d2 Foxa2 Gas1 Tgfb1 Mcrip1 Igf1r Dnaaf3 Sp6 Chl1 Cplane2 Nkx2-3 Apaf1 Fgf18 Hgsnat Kdm6a Hbs1l Sufu Copa Frem2 Timp3 Id1 Ccdc40
Cbs Tnf Pdgfra C1ra Crhr1 Npat Ift88 G3bp1 Ifi27l2a Nr3c1 Rpgrip1l Bbs1 Mosmo Pak1ip1 Wnt7b Twist2 Socs2 Madd Tgfb3 Rai1 Speg 1700016L21Rik Ecel1 Cyp1a2 Cxcr2
Usp38 Pax9 Nek8 Ada Kcnq1ot1 Cxcr3 Mycn Ezh2 Fzd3 Bmpr2 Eda Zfpm2 Megf8 Kl Tfcp2l1 Chchd7 Foxg1 Hectd3 Hoxb1 Rdh10 Ehmt1 Cpt2 Adipoq Lamc1 Foxp2
Hook3 Foxp4 Gskip Meg3 Rara Tfap2a Pik3cb Fxr1 Pskh1 Hoxa3 Csf2ra Wdr11 Ctnnbip1 Col4a2 Mtap Akap12 Egfr Vmn2r116 Dand5 Kcnq2 Cmklr1 Ap1b1 Gt(ROSA)26Sor Mbd5 Il33
Cdk10 Grb10 Wt1 Apoe Vamp5 Hopx Prrx1 Sting1 Foxm1 Dlx5 Vmn2r81 Cdkn2c Slc23a2 Gusb Cyrib Slc23a3 Nos2 Nfe2l2 Tubb4b Fam20b S100a1 Fgfr2 Loxl3 Kdm6b Spag17
Wnt5a Plxnd1 Hs6st1 Ryk Gpi1 Upk1a Adk Nkx2-5 Fgf10 Wfdc2 Sftpb Nkd1 Dsg3 Pkdcc Kcnj13 Tlr4 Gak Ift74 Slc32a1 Alx1 Cic Sftpd Sox2 Gsc Gng8
Ap3b1 Runx3 Sp3 Ccn2 Ackr3 Cetn2 Dspp Otub1 Kmt5b Wbp11 Tk1 Wdpcp Ccdc39 Col1a1 Mtg1 Gmnc Gata1 Lamb3 Ntf3 Samd1 Nmnat2 Cckar Eya1 Dram1 Pygo2
Rgn Atp11a Crkl Bmp5 Gdf11 Cldn18 Tom1l2 Hoxa2 Dnaaf2 Dkc1 Vsir Stac3 Tbx1 Dnaaf5 Carm1 Dnmt3b 1700067K01Rik Ptpn6 Zmynd11 Runx2 Dph1 Mgrn1 4933434E20Rik Tab1 Trpc2
Zmynd10 Tgds Sfn Lpo Cavin2 Cdon Gata3 Hyal1 Trex1 Ptpn22 Sh3pxd2a Dagla Or1e21 Epas1 Cacna1h Psen1 Neu4 Pdcd6ip Wnt2 Nwd1 Pnpla2 Cc2d2a Etv5 Atg101 Zeb1
Npy2r Fancl Nhsl1 Hlx

Exact source: MP:0002132
